# MP:0002467 impaired neutrophil phagocytosis

Organism: Mus musculus
Source: Enrichr library MGI Mammalian Phenotype 2017
Set type: genes associated with a phenotype

Genes (11):
Btk, Cd47, Clcn3, Clec4n, Ffar2, Itgam, Nckap1l, Padi4, Plau, Plaur, Syk
